Organism: Canis lupus familiaris
Source: Gene Ontology annotations
Aspect: molecular function
Evidence codes: IBA biological aspect of ancestor; IEA electronic annotation

Genes annotated directly (2):
- IKBKG (inhibitor of nuclear factor kappa B kinase regulatory subunit gamma): enables, IEA; IBA
- OPTN (optineurin): enables, IEA; IBA

Genes annotated directly: enables, IEA (15):
- ASCC2 (activating signal cointegrator 1 complex subunit 2)
- ATRIP (ATR interacting protein)
- MINDY2 (MINDY lysine 48 deubiquitinase 2)
- OTUD7A (OTU deubiquitinase 7A)
- PRPF8 (pre-mRNA processing factor 8)
- RNF168 (ring finger protein 168)
- RNF169 (ring finger protein 169)
- SPRTN (SprT-like N-terminal domain)
- SQSTM1 (sequestosome 1)
- TNFAIP3 (TNF alpha induced protein 3)
- TNIP2 (TNFAIP3 interacting protein 2)
- UIMC1 (ubiquitin interaction motif containing 1)
- WDR81 (WD repeat domain 81)
- ZRANB1 (zinc finger RANBP2-type containing 1)
- ZRANB3 (zinc finger RANBP2-type containing 3)

Genes annotated directly: enables, IBA; IEA (4):
OTUD7B, RNF31, FAAP20, TAB2

GO term: K63-linked polyubiquitin modification-dependent protein binding
Binding to a protein upon poly-ubiquitination formed by linkages between lysine residues at position 63 in the target protein.
Identifier: GO:0070530
Parent terms: is a polyubiquitin modification-dependent protein binding
